sensory organ morphogenesis
Xenopus laevis, Gene Ontology annotations

Morphogenesis of a sensory organ. A sensory organ is defined as a tissue or set of tissues that work together to receive and transmit signals from external or internal stimuli. Morphogenesis is the process in which anatomical structures are generated and organized. Organs are commonly observed as visibly distinct structures, but may also exist as loosely associated clusters of cells that work together to perform a specific function or functions.

Identifier: GO:0090596
Parent terms: is a animal organ morphogenesis; part of sensory organ development
Child terms with annotated genes: ear morphogenesis (8); eye morphogenesis (19)
Aspect: biological process
Evidence codes: IEA electronic annotation

Genes annotated directly (1):
- jag1.L (jagged 1 L homeolog): acts upstream of or within, IEA

Further genes annotated to more specific terms (27):
- agtpbp1.L (ATP/GTP binding carboxypeptidase 1 L homeolog)
- celsr2.L (cadherin EGF LAG seven-pass G-type receptor 2 L homeolog)
- crx.L (cone-rod homeobox L homeolog)
- crx.S (cone-rod homeobox S homeolog)
- ctnnb1.S (catenin beta 1 S homeolog)
- dll1.L (delta-like 1 L homeolog)
- dll1.S (delta-like 1 S homeolog)
- edil3.L (EGF like repeats and discoidin domains 3 L homeolog)
- fgf9.S (fibroblast growth factor 9 S homeolog)
- foxn4.S (forkhead box N4 S homeolog)
- hes2.L (hes family bHLH transcription factor 2 L homeolog)
- ift122.L (intraflagellar transport 122 L homeolog)
- irx1.L (iroquois homeobox 1 L homeolog)
- lhx1.L (LIM homeobox 1 L homeolog)
- lrig3.S (leucine-rich repeats and immunoglobulin like domains 3 S homeolog)
- nde1.S (nudE neurodevelopment protein 1 S homeolog)
- phactr4.L (phosphatase and actin regulator 4 L homeolog)
- phactr4.S (phosphatase and actin regulator 4 S homeolog)
- prox1.L (prospero homeobox 1 L homeolog)
- six1.L (SIX homeobox 1 L homeolog)
- slc44a4.L (solute carrier family 44 member 4 L homeolog)
- sobp.L (sine oculis binding protein homolog L homeolog)
- sox9.L (SRY-box 9 L homeolog)
- sox9.S (SRY-box 9 S homeolog)
- stat3.L (signal transducer and activator of transcription 3 gene 1 L homeolog)
- tdrd7.L (tudor domain containing 7 L homeolog)
- vsx1.L (visual system homeobox 1 L homeolog)
